Organism: Mus musculus
Source: Gene Ontology annotations
Aspect: cellular component
Evidence codes: IBA biological aspect of ancestor; IDA direct assay; IEA electronic annotation; ISO sequence orthology; ISS sequence or structural similarity; NAS non-traceable author statement; TAS traceable author statement

Genes annotated directly (21):
- Krt1: is active in, IBA | located in, IDA PMID:2404337; IEA; ISO
- Krt13: is active in, IBA | located in, ISO
- Krt10: is active in, IBA | located in, IDA PMID:14673151; IDA (part of keratinocyte; part of pinna) PMID:24751727; IDA (part of keratinocyte; part of epidermis suprabasal layer) PMID:24751727; IDA PMID:7679677; 1 more
- Krt5: is active in, IBA | located in, IDA PMID:21464233; IDA PMID:7679677; IEA; ISO; 1 more
- Krt9: is active in, IBA | located in, ISO
- Sack1h (scaffolding CK1 anchoring protein H): colocalizes with, ISS; IBA; IEA; ISO
- Krt80: is active in, IBA | located in, NAS PMID:26181054; IEA
- Eppk1 (epiplakin 1): colocalizes with, IDA PMID:18285451; IDA PMID:20926261; IBA | located in, ISO
- Krt8: is active in, IBA | located in, IEA; ISS; ISO
- Krt14: is active in, IBA; ISO | located in, IDA PMID:14673151; IDA PMID:19487454; ISO; IEA; 1 more
- Krt18: is active in, IBA | located in, IDA PMID:1691189; IDA PMID:21930775; ISO; IEA
- Tchp: is active in, IBA | located in, IDA (part of enterocyte of epithelium of small intestine; part of small intestine epithelium) PMID:21325031; ISS; ISO
- Casp14 (caspase 14): located in, ISO; IEA
- Krt2: is active in, IBA | located in, IDA (part of keratinocyte; part of epidermis suprabasal layer) PMID:24751727; IEA
- Krt4: is active in, IBA | located in, TAS PMID:9727004; IEA; ISO
- Csnk1a1 (casein kinase 1, alpha 1): colocalizes with, ISS; ISO
- Krt82: is active in, IBA | located in, NAS PMID:26181054; IEA; ISS; ISO
- Fbf1 (Fas binding factor 1): colocalizes with, ISS; IEA; ISO
- Krt71: is active in, IBA | located in, IDA (part of hair follicle) PMID:17920809; IEA; ISO
- Krt15: is active in, IBA; ISO
- Gper1 (G protein-coupled estrogen receptor 1): located in, ISS; IEA; ISO

Genes annotated directly: is active in, IBA | located in, IEA; ISO (5):
Krt87, Krt86, Krt36, Krt84, Krt25

Genes annotated directly: is active in, IBA | located in, IEA (15):
- Krt6b
- Krt6a
- Krt7
- Krt81
- Krt76
- Krt73
- Krt72
- Krt77
- Krt79
- Krt85
- Gm5478 (predicted pseudogene 5478)
- Krt75
- Krt78
- Krt90
- Krt83

Genes annotated directly: is active in, IBA (19):
Krt12, Krt16, Krt17, Krt19, Krt20, Krt23, Krt24, Krt26, Krt27, Krt28, Krt31, Krt32, Krt33a, Krt33b, Krt34, Krt35, Krt39, Krt40, Krt42

Genes annotated directly: located in, IEA (67):
Krtap12-23 Krtap4-9 Krtap10-22 Krtap10-35 Krtap3-1 Krtap31-2 Krtap9-20 Krtap4-25 Krtap10-24 2310079G19Rik Krtap10-34 Krtap10-23 Krtap1-4 Krtap10-30 Krtap4-27 Krtap4-13 Krtap10-33 Krtap16-1 Krtap4-6 Krtap10-10 Krtap10-28 Krtap12-22 Krtap5-25 Krtap13-23 Krtap13-1
Krtap9-1 Krtap9-5 Krtap13-24 Gm11939 Krtap3-2 Krtap9-22 Krtap1-3 Krtap9-21 Krtap9-3 Krtap4-22 Krtap4-2 Krtap4-24 Krtap10-26 Krtap1-5 Krtap4-20 Krtap26-1 Krtap24-1 Krtap10-31 Krtap3-3 Krtap13 Krtap4-26 Krtap10-21 Krtap4-8 Krtap27-1 Krtap4-1
Krtap31-3 Krtap10-27 Krtap4-16 Krtap11-1 Krtap10-4 Krtap4-21 Gm5414 Krtap13-21 Krtap12-21 Krtap12-1 Krtap12-20 Krtap31-1 Krtap13-22 Krtap4-23 Krtap10-32 Krtap13-20 Krtap4-7

Complexes and other annotated entities (1):
- Keratin-80- Keratin-82 dimer complex: located in, NAS PMID:26181054

GO term: keratin filament
A filament composed of acidic and basic keratins (types I and II), typically expressed in epithelial cells. The keratins are the most diverse classes of IF proteins, with a large number of keratin isoforms being expressed. Each type of epithelium always expresses a characteristic combination of type I and type II keratins.
Identifier: GO:0045095
Parent terms: is a intermediate filament
